Organism: Homo sapiens
Source: Probes & Drugs

Targets (5):
- AMPC: biochemical pActivity 4.05
- F2 (coagulation factor II, thrombin): biochemical pActivity 4.55
- GAA (alpha glucosidase): biochemical pActivity 5.1
- IMPA1 (inositol monophosphatase 1): biochemical pActivity 8.0
- PSMD14 (proteasome 26S subunit, non-ATPase 14): biochemical pActivity 4.68

Compound: PD226590
